atlanto-occipital joint
Mus musculus, Alliance of Genome Resources curated wild-type expression

Identifier: EMAPA:38033
Parent terms: is a skeletal joint
Aspect: anatomical structure

Genes expressed here (1):
- Dkk3 (dickkopf WNT signaling pathway inhibitor 3): (TS21, RNA in situ) PMID:16195809
